# combined oxidative phosphorylation deficiency 36

Organism: Saccharomyces cerevisiae S288C
Source: Alliance of Genome Resources disease annotations
Evidence codes: IEA electronic annotation

A combined oxidative phosphorylation deficiency that has material basis in homozygous or compound heterozygous mutation in the MRPS2 gene on chromosome 9q34.3.

Associated genes (1):
- MRP4 (mitochondrial 37S ribosomal protein uS2m MRP4): implicated via orthology, IEA based on MRPS2 (Hsa)

Identifier: DOID:0111482
Synonyms: COXPD36; MRPS2-RELATED CONDITION
Parent terms: is a autosomal recessive disease; is a combined oxidative phosphorylation deficiency
